Organism: Homo sapiens
Source: Harmonizome dataset DisGeNET Gene-Disease Associations
Set type: disease
Association: gene-disease associations curated from genetic association studies
Measurement: genetic association by data aggregation from genome-wide association and other genetic association studies

Genes (26):
PORCN, SEM1, SMC1A, SMC3, WNT7A, DONSON, BTRC, HOXD13, DLX5, HDAC8, SMOC1, MBTPS2, SF3B4, RECQL4, GLI3, RAD21, DLX6, CYP26B1, LMBR1, WNT10B, TP63, NIPBL, SETD5, ESCO2, KMT2A,
EPS15L1

Gene set: Absent Finger
Link: https://www.disgenet.org/browser/0/1/0/C0728895
